Transcription factor: ETV4 (ETS variant transcription factor 4)
Species: Homo sapiens
Database: ChEA3 tissue library, skin
Content: genes co-expressed with the factor in samples of this tissue

Co-expressed genes (300):
PRMT1, SNRPA, AHCY, TRIM28, SMARCD1, LSM4, RTN4R, SLC45A3, TTLL12, TKT, TRAF4, CBX2, DCAF15, NIPSNAP1, APEH, PPM1G, RBM38, B4GALNT4, TRAP1, VARS1, TCF3, RCC2, TOMM40, PELP1, KDM1A,
DHRS13, RCOR2, HMGA1, NPM3, TUFM, NACC1, LYPLA2, SPINDOC, ACOT7, ATP13A2, IGF2BP3, CCNJL, OGDHL, SNRPB, WDR5, ZMYND19, SALL2, HNRNPAB, ORC1, TRMT1, LARGE2, DEPDC1B, HTR7, MRPS34, CALB1,
FBXL19, C1QBP, ENTR1, THOP1, DHCR7, BCL2L12, PTBP1, SMARCA4, CAMKV, RCC1, PDZD4, PARD6A, CAD, TUBB2B, SMARCB1, DDX54, ANKRD13B, ADD2, JPT2, MVD, NLE1, IGF2BP1, PPAN, PGAM1, KCNQ2,
UBE2S, CELSR3, SGTA, ALYREF, HDHD5, HNRNPL, SLC33A2, PFAS, ADRM1, FSCN1, EIF5A, RUVBL1, SENP3, PDE9A, PHF21B, MMP15, PGD, CARM1, AKAP1, TWNK, NOC2L, TRAF7, MAD2L2, SEPHS1, DOLPP1,
PRKAR1B, DAZAP1, PCSK9, ILF3, RAC3, N4BP3, SLC25A39, ARMC6, MID1IP1, WDR18, SOX2, TCOF1, FAM169A, PPP1R26, LLGL1, PSMD3, ERVMER34-1, CRMP1, ZNF219, CCAR2, TTLL4, ZNF496, E2F4, CARHSP1, MCM7,
NKAIN1, LAPTM4B, FPGS, YBX2, FGFBP3, JPT1, POLD1, CENPH, CRABP1, SNRPN, EPHB4, MTA1, UBE2M, PODXL2, EIF3B, CENPVL1, RP11-141O19.1, FBL, DPP3, ARID3B, RPS6KA1, ZNF787, GOT2, PES1, LIN28B,
PTGES2, SLC39A1, YBX1, FGFR4, FAM131B, ITLN2, ATAD3A, H2AX, CDCA5, MEX3A, ARHGEF16, STRN4, MRPL12, CDK18, LPCAT1, DGKZ, SALL4, SF3A2, RALY, CEP85, KHSRP, GAL3ST3, SLC25A22, DNAAF5, NKX1-2,
RP11-420K14.3, PAICS, PHF5A, RUVBL2, PDAP1, SYT6, RNF167, RAB17, SLC29A2, PRKCZ, HSP90AB1, TRIM71, SND1, PHC1P1, GTF2H4, NELFB, MCM2, ANP32A, PPP1R14B, TBL3, DHX37, TEAD2, CACNG7, MYBBP1A, ZBTB12,
VRTN, TDRKH, SARS2, MAGEL2, TEDC2, ZIC3, HNRNPC, CCT7, DNAJC11, KIF1A, PRSS44P, HSPBP1, U2AF2, MTA2, SINHCAF, ARVCF, PHC1, GFER, SMO, PGAM5, PRELID1, ARHGAP19, NALF2, NAT10, PITPNC1,
KIRREL2, POLRMT, ZNF48, BCR, KATNB1, RP11-80H5.5, LSR, KIF5C, BUB1B, RFWD3, LIG1, PFDN6, HDGF, GPR19, SLC37A4, CHERP, CCDC177, PRMT5, PTPA, CACNG5, C2CD4C, SLC25A1, RNPS1, BSG, AURKB,
POLR3G, RNF126, BAK1, BOP1, ITPK1, RAP1GAP2, CRIPTO, GPRIN1, MYBL2, TOP1MT, NCLN, PPP5C, NUP205, CD1D, PRPF19, SSRP1, PLCB3, HSPD1, IGFBPL1, EPHA1, RNF44, CHST4, FZD5, XPO5, TAFA4,
KLF1, MDFI, CCNB1IP1, SREBF2, LIN28A, ZDHHC19, LRWD1, EXTL3, RIMS4, ALPL, ZSCAN10, USP44, EHMT2, CYC1, MSH2, PACSIN3, DHX34, UNC5D, LRRN1, BEND4, MTFP1, HASPIN, PAQR4, CCDC92B, CBS
